Organism: Homo sapiens
Source: DSigDB
Evidence: approved drug, ChEMBL activity

Targets (1):
- HSD17B10 (hydroxysteroid 17-beta dehydrogenase 10): Potency 12589.3 nM; Potency 31622.8 nM

Compound: diflunisal
